Organism: Drosophila melanogaster
Source: Gene Ontology annotations
Aspect: molecular function
Evidence codes: IBA biological aspect of ancestor; ISS sequence or structural similarity

Genes annotated directly (1):
- Atg7 (Autophagy-related 7): enables, ISS; IBA

GO term: Atg12 activating enzyme activity
Catalysis of the activation of the small ubiquitin-related modifier APG12, through the formation of an ATP-dependent high-energy thiolester bond.
Identifier: GO:0019778
Parent terms: is a ubiquitin-like modifier activating enzyme activity
